GO term: dioxygenase activity
Species: Homo sapiens
Database: Gene Ontology annotations
Description: Catalysis of the incorporation of both atoms of molecular oxygen (O2) into the substrate.
Identifier: GO:0051213
Parent terms: is a oxidoreductase activity
Child terms with annotated genes: oxidoreductase activity, acting on single donors with incorporation of molecular oxygen, incorporation of two atoms of oxygen (23); 2-oxoglutarate-dependent dioxygenase activity (68); oxidoreductase activity, acting on paired donors, with incorporation or reduction of molecular oxygen, NAD(P)H as one donor, and incorporation of two atoms of oxygen into one donor (1)
Aspect: molecular function
Evidence codes: IEA electronic annotation

Genes annotated directly (1):
- ALKBH3 (alkB homolog 3, alpha-ketoglutarate dependent dioxygenase): enables, IEA

Further genes annotated to more specific terms (91):
ADI1, ADO, ALKBH1, ALKBH2, ALKBH4, ALKBH5, ALKBH6, ALKBH7, ALKBH8, ALOX12, ALOX12B, ALOX15, ALOX15B, ALOX5, ALOXE3, ASPH, BBOX1, BCO1, BCO2, CDO1, EGLN1, EGLN2, EGLN3, ETHE1, FTO,
HAAO, HGD, HIF1AN, HPD, HPDL, HR, HSPBAP1, IDO1, IDO2, JMJD4, JMJD6, JMJD7, KDM1A, KDM2A, KDM2B, KDM3A, KDM3B, KDM4A, KDM4B, KDM4C, KDM4D, KDM4E, KDM4F, KDM5A, KDM5B,
KDM5C, KDM5D, KDM6A, KDM6B, KDM7A, KDM8, METTL3, METTL4, OGFOD1, P3H1, P3H2, P3H3, P4HA1, P4HA2, P4HA3, P4HB, P4HTM, PHF2, PHF8, PHYH, PHYHD1, PIR, PLOD1, PLOD2, PLOD3,
POR, PTGS1, PTGS2, RAD23A, RAD23B, RIOX1, RIOX2, RPE65, RSBN1, TDO2, TET1, TET2, TET3, TMLHE, TYW5, UTY
